aromatic amino acid transport
Homo sapiens, Gene Ontology annotations

The directed movement of aromatic amino acids, amino acids with aromatic ring, into, out of or within a cell, or between cells, by means of some agent such as a transporter or pore.

Identifier: GO:0015801
Parent terms: is a carboxylic acid transport; is a nitrogen compound transport
Child terms with annotated genes: tryptophan transport (7); tyrosine transport (4); L-histidine transmembrane transport (6); L-histidine transport (4)
Aspect: biological process
Evidence codes: IDA direct assay; IEA electronic annotation; TAS traceable author statement

Genes annotated directly (2):
- SLC16A10 (solute carrier family 16 member 10): involved in, IDA PMID:11827462; TAS PMID:15918515; IEA
- SLC6A14 (solute carrier family 6 member 14): involved in, IEA

Further genes annotated to more specific terms (12):
- SLCO3A1 (solute carrier organic anion transporter family member 3A1)
- SLC38A5 (solute carrier family 38 member 5)
- SLC25A29 (solute carrier family 25 member 29)
- SLC15A4 (solute carrier family 15 member 4)
- SLC7A5 (solute carrier family 7 member 5)
- SLC7A8 (solute carrier family 7 member 8)
- ACE2 (angiotensin converting enzyme 2)
- SLC3A2 (solute carrier family 3 member 2)
- SLC7A1 (solute carrier family 7 member 1)
- SLC36A4 (solute carrier family 36 member 4)
- SLC38A3 (solute carrier family 38 member 3)
- SLC66A1 (solute carrier family 66 member 1)
